GO term: positive regulation of gap junction assembly
Species: Canis lupus familiaris
Database: Gene Ontology annotations
Description: Any process that activates or increases the frequency, rate or extent of gap junction assembly.
Identifier: GO:1903598
Synonyms: up regulation of gap junction assembly; up-regulation of gap junction assembly; upregulation of gap junction assembly
Parent terms: is a positive regulation of cell junction assembly; is a regulation of gap junction assembly
Regulates: positively regulates gap junction assembly
Aspect: biological process
Evidence codes: IEA electronic annotation

Genes annotated directly: involved in, IEA (6):
ACE2, AGT, CAV1, CNTNAP2, IRX3, TBX5
